Organism: Candida tropicalis MYA-3404
Source: Gene Ontology annotations
Aspect: biological process
Evidence codes: IEA electronic annotation

Genes annotated directly: acts upstream of or within, IEA (5):
TEN1, STN1, RAP1, TERT, EST1

GO term: telomere capping
A process in which telomeres are protected from degradation and fusion, thereby ensuring chromosome stability by protecting the ends from both degradation and from being recognized as damaged DNA. May be mediated by specific single- or double-stranded telomeric DNA binding proteins.
Identifier: GO:0016233
Synonyms: telomere end protection
Parent terms: is a telomere maintenance
